Compounds and their targets, DGIdb
Organism: Homo sapiens

DS69910557: PTH1R (inhibitor; GuideToPharmacology)
TIP39-(9-39) (HUMAN/BOVINE): PTH1R (inhibitor; GuideToPharmacology)
PTHRP-(7-34) (HUMAN, RAT, MOUSE): PTH1R (inhibitor; GuideToPharmacology); PTH2R (inhibitor; GuideToPharmacology)
TIP39-(7-39) (HUMAN/BOVINE): PTH1R (inhibitor; GuideToPharmacology); PTH2R (inhibitor; GuideToPharmacology)
[ILE5,TRP23]PTHRP-(5-36): PTH1R (inhibitor; GuideToPharmacology); PTH2R (inhibitor; GuideToPharmacology)
UNI-PH (1-34): PTH2R (TTD)
NPSP-795: PTH2R (TTD)
GSK768974: PTH2R (TTD)
PTH(7-34) liposomal cream: PTH2R (TTD)
[ILE5]PTHRP-(1-36): PTH2R (agonist; GuideToPharmacology)
PTHRP-(1-34) (HUMAN): PTH2R (agonist; GuideToPharmacology)
[ILE5,TRP23]PTHRP-(5-36) (HUMAN): PTH2R (agonist; GuideToPharmacology)
PTH-(1-34) (RAT): PTH2R (agonist; GuideToPharmacology); PTH1R (agonist; GuideToPharmacology)
[ILE5,TRP23]PTHRP-(2-36) (HUMAN): PTH2R (agonist; GuideToPharmacology); PTH1R (agonist; GuideToPharmacology)
[PHE23]PTH-(1-34) (HUMAN): PTH2R (agonist; GuideToPharmacology); PTH1R (agonist; GuideToPharmacology)
[ILE5,TRP23]PTHRP-(1-36) (HUMAN): PTH2R (agonist; GuideToPharmacology); PTH1R (agonist; GuideToPharmacology)
[ILE5,TRP23,TYR36]PTHRP-(1-36)-NH2 (HUMAN): PTH2R (agonist; GuideToPharmacology); PTH1R (agonist; GuideToPharmacology)
PTHRP-(1-36): PTH2R (agonist; GuideToPharmacology); PTH1R (agonist; GuideToPharmacology)
TIP39: PTH2R (agonist; GuideToPharmacology); PTH1R (inhibitor; GuideToPharmacology)
[D-TRP12]PTH-(7-34) (BOVINE): PTH2R (inhibitor; GuideToPharmacology)
TIP39-(7-39) (MOUSE): PTH2R (inhibitor; GuideToPharmacology)
[D-TRP12,TYR34]PTH-(7-34) (BOVINE): PTH2R (inhibitor; GuideToPharmacology); PTH1R (inhibitor; GuideToPharmacology)
CAL: PTHLH (inhibitor; ChEMBL)
TPKI-48: PTK2 (DTC)
CHLORPYRAMIN HYDROCHLORIDE: PTK2 (DTC); FLT4 (DTC)
PF-4554878: PTK2 (TTD)
1,2,4-triazolo[1,5a]pyridine derivative 1: PTK2 (TTD); JAK3 (TTD)
VS-4718: PTK2 (inhibitor; ChEMBL, GuideToPharmacology, TTD)
BI-853520: PTK2 (inhibitor; ChEMBL, TTD)
GSK-2256098: PTK2 (inhibitor; ChEMBL, TTD)
DEFACTINIB: PTK2 (inhibitor; ChEMBL, TTD, TdgClinicalTrial); LATS1 (inhibitor; GuideToPharmacology); PTK2B (inhibitor; ChEMBL)
YHJ1039: PTK2 (inhibitor; GuideToPharmacology)
NARMAFOTINIB: PTK2 (inhibitor; GuideToPharmacology)
COMPOUND 30 [PMID: 23414845]: PTK2 (inhibitor; GuideToPharmacology)
Tetra-cyclic compound 1: PTK2B (TTD)
Ruxolitinib derivative 1: PTK2B (TTD)
Topical ruxolitinib: PTK2B (TTD)
ATI-502 topical: PTK2B (TTD)
PMID27774822-Compound-Figure10CompoundA: PTK2B (TTD)
ALOISINE: PTK2B (inhibitor; GuideToPharmacology); ZAP70 (inhibitor; GuideToPharmacology); CDK2 (inhibitor; GuideToPharmacology)
